regulation of histone acetylation (GO:0035065)
Drosophila melanogaster, FlyEnrichr library GO Biological Process GeneRIF Predicted zscore

Set type: genes predicted for the term from their co-expression with genes already linked to it

Genes (20):
nito, CoRest, Nup358, woc, east, hang, Girdin, Nup153, rig, Cenp-C, asp, dx, Set8, Polr2A, E(bx), Sas-4, Pcl, mus101, H, Acf
